# Mural thrombus of heart

Organism: Homo sapiens
Source: DisGeNET, all sources
Class: Disease or Syndrome

Score below 0.1, mostly text-mined (7):
- AGT (angiotensinogen)
- CRP (C-reactive protein)
- MMP14 (matrix metallopeptidase 14)
- NPPC (natriuretic peptide C)
- SERPINE1 (serpin family E member 1)
- PLG (plasminogen)
- VEGFA (vascular endothelial growth factor A)

UMLS: C1260883
